Set: small caudal vertebrae
Species: Mus musculus (genes given as human orthologs)
Database: Harmonizome dataset MPO Gene-Phenotype Associations
Description: reduced size of the bony segments of the coccyx or tail (Mammalian Phenotype Ontology, MP_0004652)
Link: http://www.informatics.jax.org/searches/Phat.cgi?id=MP:0004652
Set type: phenotype
Association: gene-phenotype associations from phenotyping studies of knockout mice
Measurement: association by various assays depending on phenotype

Genes (7):
PAX1, LRP6, RPL38, FGFR3, ROR2, PHEX, NKX3-2
